# Sotrastaurin

Organism: Homo sapiens
Source: DSigDB
Evidence: kinase inhibitor profiling, Roche panel

Targets (4):
- PRKCG (protein kinase C gamma): Ki 12.5893 nM
- PIM2 (Pim-2 proto-oncogene, serine/threonine kinase): Ki 1.58489 nM
- PRKCQ (protein kinase C theta): Ki 0.630957 nM
- MINK1 (misshapen like kinase 1): Ki 7.94328 nM
